Organism: Macaca mulatta
Source: Gene Ontology annotations
Aspect: molecular function
Evidence codes: IEA electronic annotation

Genes annotated directly (1):
- CPSF6 (cleavage and polyadenylation specific factor 6): enables, IEA

GO term: exon-exon junction complex binding
Binding to an exon-exon junction complex, a protein complex deposited by the spliceosome upstream of messenger RNA exon-exon junctions. The exon-exon junction complex provides a binding platform for factors involved in mRNA export and nonsense-mediated mRNA decay.
Identifier: GO:1990448
Synonyms: EJC binding
Parent terms: is a protein-containing complex binding
